proton-transporting atp synthase complex
Homo sapiens, Harmonizome dataset COMPARTMENTS Curated Protein Localization Evidence Scores

A proton-transporting two-sector ATPase complex that catalyzes the phosphorylation of ADP to ATP during oxidative phosphorylation. The complex comprises a membrane sector (F0) that carries out proton transport and a cytoplasmic compartment sector (F1) that catalyzes ATP synthesis by a rotational mechanism; the extramembrane sector (containing 3 a and 3 b subunits) is connected via the d-subunit to the membrane sector by several smaller subunits. Within this complex, the g and e subunits and the 9-12 c subunits rotate by consecutive 120 degree angles and perform parts of ATP synthesis. This movement is driven by the hydrogen ion electrochemical potential gradient. (Gene Ontology, GO_0045259)

Set type: cellular component
Association: protein-cellular component associations by integrating evidence from manual literature curation
Measurement: association by literature curation

Genes (20):
ATP5F1C ATP5PB ATP5MG MT-ATP8 ATP5MF ATP5F1D ATP5F1E ATP5F1B ATP5PO ATP5PD ATP5ME ATP5F1A ATP5PF ATP5MJ ATP5MK ATP5MC2 ATP5MC3 ATP5MC1 DMAC2L ATP5F1EP2
